# Bone dysplasia Moore type

Organism: Homo sapiens
Source: Enrichr library Rare Diseases AutoRIF Gene Lists
Set type: genes associated with a disease
Resource: https://amp.pharm.mssm.edu/geneshot/

Genes (15):
- CTSK (cathepsin K)
- F3 (coagulation factor III, tissue factor)
- FGF4 (fibroblast growth factor 4)
- FGF7 (fibroblast growth factor 7)
- FGFR1 (fibroblast growth factor receptor 1)
- FGFR2 (fibroblast growth factor receptor 2)
- FGFR3 (fibroblast growth factor receptor 3)
- IGF1R (insulin like growth factor 1 receptor)
- IHH (Indian hedgehog signaling molecule)
- MITF (melanocyte inducing transcription factor)
- NFATC1 (nuclear factor of activated T cells 1)
- PNPLA6 (patatin like domain 6, lysophospholipase)
- PTHLH (parathyroid hormone like hormone)
- PTPN11 (protein tyrosine phosphatase non-receptor type 11)
- SRC (SRC proto-oncogene, non-receptor tyrosine kinase)
